negative regulation of cytokine-mediated signaling pathway (GO:0001960)
Mus musculus, miEAA, GO Annotations indirect mature

microRNAs (6):
mmu-miR-17-5p, mmu-miR-19b-3p, mmu-miR-203-3p, mmu-miR-297a-5p, mmu-miR-301b-3p, mmu-miR-340-5p
